Cell type: CD4+ T cell, Duodenum
Species: Homo sapiens
Database: CellMarker 2.0
Cell Ontology: CL:0000624
Papers: Duodenal and Rectal Mucosa Inflammation in Patients With Non-celiac Wheat Sensitivity. Clinical gastroenterology and hepatology : the official clinical practice journal 2019 (PMID 30138736)
Tissue: Duodenum
Condition: normal

Marker genes (1):
- CD4 (CD4 molecule): experiment (PMID 30138736)
